Organism: Homo sapiens
Source: Alliance of Genome Resources disease annotations
Evidence codes: IEA electronic annotation

Associated genes (1):
- RAD54L (RAD54 like): implicated via orthology, IEA based on Rad54l (Mmu)

Further genes annotated to more specific terms (12):
CPAMD8, PITX2, PAX6, FOXC1, FOXE3, PITX3, CAPRIN2, CYP1B1, TSC1, VSX1, B3GLCT, PXDN

Disease: sclerocornea
A corneal disease in which the cornea blends with sclera, resulting in clouding of the cornea.
Identifier: DOID:0060252
Synonyms: isolated congenital sclerocornea
Parent terms: is a corneal disease
Child terms with annotated genes: anterior segment dysgenesis (12)
